# hereditary spastic paraplegia 46

Organism: Drosophila melanogaster
Source: Alliance of Genome Resources disease annotations
Evidence codes: IEA electronic annotation

A hereditary spastic paraplegia that has material basis in mutation in the GBA2 gene on chromosome 9p.

Associated genes (1):
- CG33090 (uncharacterized protein): implicated via orthology, IEA based on GBA2 (Hsa)

Identifier: DOID:0110798
Synonyms: autosomal recessive spastic paraplegia 46; autosomal recessive spastic paraplegia type 46; GBA2-RELATED CONDITION; SPG46
Parent terms: is a autosomal recessive disease; is a hereditary spastic paraplegia
